Mesomelia
Homo sapiens, Human Phenotype Ontology gene annotations

Shortening of the middle parts of the limbs (forearm and lower leg) in relation to the upper and terminal segments.

Identifier: HP:0003027
Synonyms: Disproportionately short middle portion of limb; Mesomelic limb shortening; Mesomelic shortening of limbs; Symmetric mesomelic limb shortness
Parent terms: is a Limb undergrowth
Child terms with annotated genes: Acromesomelia (8); Mesomelic leg shortening (6); Mesomelic arm shortening (5)

Genes with this phenotype in their diseases (27):
- GPC6 (glypican 6): Autosomal recessive omodysplasia (ORPHA:93329, frequent)
- ACAN (aggrecan): Spondyloepimetaphyseal dysplasia, aggrecan type (ORPHA:171866, very frequent); spondyloepimetaphyseal dysplasia, aggrecan type (OMIM:612813, 3/3)
- AFF3 (ALF transcription elongation factor 3): KINSSHIP syndrome (OMIM:619297, 12/18)
- RMRP (RNA component of mitochondrial RNA processing endoribonuclease): Cartilage-hair hypoplasia (ORPHA:175, very frequent)
- DONSON (DNA replication fork stabilization factor DONSON): microcephaly, short stature, and limb abnormalities (OMIM:617604, 2/29)
- DVL3 (dishevelled segment polarity protein 3): autosomal dominant Robinow syndrome 3 (OMIM:616894, 4/4)
- NXN (nucleoredoxin): robinow syndrome, autosomal recessive 2 (OMIM:618529, 3/3); Autosomal recessive Robinow syndrome (ORPHA:1507, very frequent)
- TONSL (tonsoku like, DNA repair protein): SPONASTRIME dysplasia (ORPHA:93357, occasional); spondyloepimetaphyseal dysplasia, sponastrime type (OMIM:271510, 1/9)
- ROR2 (ROR family WNT receptor 2): autosomal recessive Robinow syndrome (OMIM:268310, 22/22); Autosomal recessive Robinow syndrome (ORPHA:1507, very frequent)
- SIK3 (SIK family kinase 3): spondyloepimetaphyseal dysplasia, Krakow type (OMIM:618162, 2/2)
- PRKG2 (protein kinase cGMP-dependent 2): acromesomelic dysplasia 4 (OMIM:619636, 1/2)
- TBX15 (T-box transcription factor 15): pelviscapular dysplasia (OMIM:260660)
- NEK1 (NIMA related kinase 1): short-rib thoracic dysplasia 6 with or without polydactyly (OMIM:263520)
- DVL1 (dishevelled segment polarity protein 1): autosomal dominant Robinow syndrome 2 (OMIM:616331, 10/15); autosomal dominant Robinow syndrome 1 (OMIM:180700)
- DHCR7 (7-dehydrocholesterol reductase): Smith-Lemli-Opitz syndrome (ORPHA:818, occasional)
- CREB3L1 (cAMP responsive element binding protein 3 like 1): osteogenesis imperfecta type 16 (OMIM:616229, 2/2)
- IFT80 (intraflagellar transport 80): asphyxiating thoracic dystrophy 2 (OMIM:611263)
- CTSK (cathepsin K): Pycnodysostosis (ORPHA:763, occasional)
- SHOX (SHOX homeobox): Leri-Weill dyschondrosteosis (OMIM:127300); Langer mesomelic dysplasia (OMIM:249700); Léri-Weill dyschondrosteosis (ORPHA:240, very frequent)
- PTBP1 (polypyrimidine tract binding protein 1): STAD syndrome (OMIM:621495, 1/1)
- LBR (lamin B receptor): Greenberg dysplasia (OMIM:215140, 2/4)
- WNT5A (Wnt family member 5A): autosomal dominant Robinow syndrome 1 (OMIM:180700)
- FGFR3 (fibroblast growth factor receptor 3): severe achondroplasia-developmental delay-acanthosis nigricans syndrome (OMIM:616482, 1/4)
- PTH1R (parathyroid hormone 1 receptor): Blomstrand lethal chondrodysplasia (ORPHA:50945, very frequent)
- GLI3 (GLI family zinc finger 3): Pallister-Hall syndrome (OMIM:146510, 4/21)
- TRIP11 (thyroid hormone receptor interactor 11): Odontochondrodysplasia 1 (OMIM:184260)
- WDR35 (WD repeat domain 35): cranioectodermal dysplasia 2 (OMIM:613610); short-rib thoracic dysplasia 7 with or without polydactyly (OMIM:614091)

Further genes annotated to more specific terms (11):
NGLY1, KIF15, SLC6A11, SLC6A1, RAC1, ZSWIM6, NPR2, EIF4A3, FLNA, GDF5, ESCO2
